Organism: Mus musculus
Source: miEAA, GO Annotations indirect mature

microRNAs (10):
- mmu-let-7b-5p
- mmu-let-7e-5p
- mmu-miR-139-5p
- mmu-miR-146a-3p
- mmu-miR-146a-5p
- mmu-miR-146b-5p
- mmu-miR-34a-3p
- mmu-miR-34a-5p
- mmu-miR-34c-5p
- mmu-miR-380-3p

microRNA set: negative regulation of endothelial cell chemotaxis (GO:2001027)
